# type B pancreatic cell differentiation

Organism: Homo sapiens
Source: miEAA, miRPathDB GO Biological process mature

microRNAs (10):
hsa-miR-302b-5p, hsa-miR-302d-5p, hsa-miR-892b, hsa-miR-4680-3p, hsa-miR-199a-5p, hsa-miR-140-5p, hsa-miR-744-5p, hsa-miR-203a-3p, hsa-miR-200a-3p, hsa-miR-29b-3p
